X-linked mixed hearing loss with perilymphatic gusher
Homo sapiens, GenCC gene-disease validity submissions

Identifier: MONDO:0010576

Genes (1):
- POU3F4 (POU class 3 homeobox 4): strong (x-linked, Labcorp Genetics (formerly Invitae)) PMID:7581392 PMID:7839145; strong (x-linked, PanelApp Australia) PMID:30176854 PMID:31786483
